Organism: Homo sapiens
Source: Probes & Drugs

Targets (13):
- RELA (RELA proto-oncogene, NF-kB subunit): biochemical pActivity 4.76
- KDM4E (lysine demethylase 4E): biochemical pActivity 4.45
- NPC1 (NPC intracellular cholesterol transporter 1): biochemical pActivity 5.25
- NFKB1 (nuclear factor kappa B subunit 1): biochemical pActivity 4.76
- PHKA2 (phosphorylase kinase regulatory subunit alpha 2): biochemical pActivity 4.65
- SMN1 (survival of motor neuron 1, telomeric): biochemical pActivity 4.95
- ALDH1A1 (aldehyde dehydrogenase 1 family member A1): biochemical pActivity 4.6
- TP53 (tumor protein p53): biochemical pActivity 4.8
- RAB9A (RAB9A, member RAS oncogene family): biochemical pActivity 5.35
- NFKB2 (nuclear factor kappa B subunit 2): biochemical pActivity 4.76
- FFP: biochemical pActivity 5.1
- RORC (RAR related orphan receptor C): biochemical pActivity 5.92
- TSHR (thyroid stimulating hormone receptor): biochemical pActivity 5.2

Compound: PD242192
